Regulator (lncRNA or gene): AK002210
Species: Homo sapiens
Database: LncTarD

Positively regulated targets (1):
- NAIP (NLR family apoptosis inhibitory protein): Pre-eclampsia, ceRNA(miR-590), cell proliferation(+);cell invasion(+);cell migration(+); PMID 32387473
